# VB11

Organism: Caenorhabditis elegans
Source: Alliance of Genome Resources curated wild-type expression

Ventral cord motor neuron, innervates ventral body muscles

Genes expressed here (36):
- ceh-38 (Homeobox protein ceh-38;One cut domain family member): (L4 larva Ce, in situ reporter) PMID:32814896
- bnc-1 (Basonuclin zinc finger protein homolog): (larva Ce, expression assay) PMID:28677525; (adult Ce, expression assay) PMID:28677525
- ceh-58 (Homeobox domain-containing protein): (L4 larva Ce, expression assay) PMID:32814896
- lin-39 (Homeobox protein lin-39): (Nematoda Life Stage, expression assay) PMID:31902393
- cfi-1 (AT-rich interactive domain-containing protein cfi-1): (adult Ce, in situ reporter) PMID:28677525; (larva Ce, in situ reporter) PMID:28677525
- ceh-41 (Homeobox domain-containing protein): (L4 larva Ce, in situ reporter) PMID:32814896
- ceh-20 (Homeobox protein ceh-20): (L4 larva Ce, expression assay) PMID:32814896
- ceh-88 (Homeobox domain-containing protein): (L4 larva Ce, in situ reporter) PMID:32814896
- dbl-1 (Protein dbl-1): (Nematoda Life Stage, in situ reporter) PMID:9847238
- del-1 (Amiloride-sensitive sodium channel subunit alpha;Degenerin del-1): (L2 larva Ce, in situ reporter) PMID:28677525; (L3 larva Ce, in situ reporter) PMID:28677525; 2 more
- ceh-12 (Homeobox domain-containing protein;Homeobox protein ceh-12): (L4 larva Ce, in situ reporter) PMID:32814896; (Nematoda Life Stage, in situ reporter) PMID:17289921
- flp-3 (TPLGTMRF-amide): (dauer larva Ce, in situ reporter) PMID:33378642
- ceh-89 (Homeodomain-only protein): (L4 larva Ce, expression assay) PMID:32814896
- zfh-2 (Zinc Finger and Homeobox;Zinc finger homeobox protein 4;Zinc finger protein): (L4 larva Ce, expression assay) PMID:32814896
- acr-2 (Acetylcholine receptor subunit beta-type acr-2): (Nematoda Life Stage, in situ reporter) PMID:33378642
- ceh-39 (Homeobox protein ceh-39): (L4 larva Ce, in situ reporter) PMID:32814896
- ceh-21 (Homeobox protein ceh-21): (L4 larva Ce, in situ reporter) PMID:32814896
- ace-2 (Carboxylic ester hydrolase): (Nematoda Life Stage, in situ reporter) PMID:26705699
- nsy-7 (Transcription factor nsy-7): (L4 larva Ce, in situ reporter) PMID:32814896
- exc-7 (RRM domain-containing protein): (newly molted young adult hermaphrodite Ce, expression assay) PMID:32550450
- lin-41 (Protein lin-41): (Nematoda Life Stage, expression assay) PMID:35622497
- ceh-74 (Homeobox domain-containing protein): (L4 larva Ce, in situ reporter) PMID:32814896
- acr-5 (Acetylcholine receptor subunit alpha-type acr-5): (Nematoda Life Stage, in situ reporter) PMID:33378642
- vab-3 (Paired box protein 6 homolog): (L4 larva Ce, in situ reporter) PMID:32814896
- cho-1 (High-affinity choline transporter 1): (Nematoda Life Stage, in situ reporter) PMID:26705699
- ceh-30 (Homeobox protein ceh-30): (L4 larva Ce, in situ reporter) PMID:32814896
- ceh-82 (Homeobox domain-containing protein): (L4 larva Ce, in situ reporter) PMID:32814896
- unc-62 (Homeobox protein unc-62): (L4 larva Ce, in situ reporter) PMID:32814896
- unc-17 (Vesicular acetylcholine transporter unc-17): (Nematoda Life Stage, in situ reporter) PMID:26705699
- ceh-100 (Homeobox domain-containing protein): (L4 larva Ce, expression assay) PMID:32814896
- unc-6 (Netrin unc-6): (Nematoda Life Stage, in situ reporter) PMID:8562088
- ceh-44 (Homeobox protein cut-like ceh-44): (L4 larva Ce, expression assay) PMID:32814896
- ceh-48 (One cut domain family member): (L4 larva Ce, in situ reporter) PMID:32814896
- mab-5 (Homeobox protein mab-5): (Nematoda Life Stage, in situ reporter) PMID:35226663; (L4 larva Ce, in situ reporter) PMID:32814896
- pag-3 (Zinc finger protein GFI1 homolog pag-3): (Nematoda Life Stage, immunohistochemistry) PMID:11923211; (Nematoda Life Stage, in situ reporter) PMID:9169852
- ceh-18 (Homeobox protein ceh-18;POU domain protein): (L4 larva Ce, in situ reporter) PMID:32814896

Identifier: WBbt:0004623
Parent terms: is a ventral cord neuron; is a VB neuron
